Organism: Homo sapiens
Source: Enrichr library Rare Diseases AutoRIF ARCHS4 Predictions
Set type: genes associated with a disease
Resource: https://amp.pharm.mssm.edu/geneshot/

Genes (200):
NOC2L, UBE2L3, PYCR1, PAH, TOMM6, NME1, ORM1, ATP5PO, CYP2C9, SAA4, TRAP1, PRODH2, GLYCTK, ECHS1, CFHR3, UQCRC1, GJB1, MRPL4, NDUFS2, MIF, UROC1, MPST, FASTKD4, SLC27A5, DHRS11,
DDT, BLVRB, C1QBP, FAM178B, NDUFAB1, SDHB, SLC2A2, TUFM, PCK2, SIGMAR1, SNU13, MRPL37, UQCRC2, ASGR1, ASL, ATP5F1B, CYP4A11, ABC7-481722F1.1, CCT7, AGXT, TAT, SLC25A10, GART, SEC16B, PHB1,
SLC22A1, MRPL2, FTCD, PCK1, POLD2, HPN, G6PC1, F11, NUDC, RCL1, ISOC2, OTC, ADH4, ECH1, APOA5, CFHR5, PLG, NR1I2, LDHD, GAMT, C6, SLC22A7, HMBS, GHITM, DCXR,
NDUFS8, COPS6, MTND4P20, FDPS, POR, C9, TUBG1, CS, PIPOX, ETFA, CYP2C8, PCYT2, PA2G4, GCAT, ITIH4, YIF1B, HAO1, HPR, APEH, ITIH1, F2, PLK1, C8A, C8B, CPB2,
CYP4F2, CMBL, GOT1, STOML2, UGT2B7, MST1, HP, AKR1B10P1, GYS2, CYC1, MDH2, FGB, FGL1, SHMT1, SOD1, PSMD8, RUVBL2, ORM2, VPS25, KHK, PMPCA, ANG, ADH1A, MBL2, PSMB7,
AUP1, SERPINF2, KCNH2, ABCG8, SDHA, DECR2, FGA, ALDH4A1, A1BG, NHP2, HYAL1, F7, NDUFV1, F9, SLC25A47, APOF, NDUFA8, AFM, PDHA1, PROC, S100A5, KEL, NAT2, PKLR, ITIH3,
VTN, HPX, ADH1C, ACY1, SLC25A1, CYP8B1, UQCRH, APOC1, MAT1A, DHODH, UROD, PSMC3, C3P1, FCN2, PSMB1, MLXIPL, HSD17B10, SEC13, SLC38A3, WDR4, GPT, PCCB, SNRPC, TECR, ATP5F1C,
EIF3I, MRPS15, ADH6, UGT1A1, SLC27A2, CYP4A22, HPD, UQCRFS1, CYP2E1, HNF4A, ALB, KLF1, ETFB, F12, ATP5MC1, ACOX2, APOC4-APOC2, GOT2, AMBP, TMEM161A, A1CF, COASY, HGFAC, HGD, MRPL12

Gene set: GRACILE syndrome
